Organism: Caenorhabditis elegans
Source: WormEnrichr library GO Biological Process AutoRIF Predicted zscore
Set type: genes predicted for the term from their co-expression with genes already linked to it

Genes (200):
acs-13, aka-1, B0511.12, bath-40, bris-1, C01F1.6, C06A1.4, C09D4.4, C10G11.6, C27D9.1, C32D5.10, C50E3.5, cbd-1, cdc-48.1, cec-10, ced-3, ced-5, cgh-1, chs-1, clh-3, clk-2, cnk-1, cpb-3, cpg-1, cyld-1,
D1044.6, dab-1, daf-18, dagl-2, daz-1, dcap-2, dgk-4, dock-11, efa-6, egg-6, ehbp-1, ehs-1, F13B12.6, F19B10.5, F20G4.2, F23D12.2, F31F6.1, F31F6.2, F31F6.3, F35G2.1, F41H10.3, F45F2.10, F47D12.9, F53C11.5, F55A11.7,
F55A12.5, F56C9.10, fnip-2, gex-5, gla-3, gld-2, gld-4, gldi-2, gldi-3, glp-1, gls-1, hrde-1, hsf-1, hxk-1, ikke-1, ima-2, ing-3, inpp-4B, ints-2, ippk-1, K09E3.7, kin-4, larp-5, lat-1, let-711,
lin-23, lin-36, lin-41, lin-45, lst-6, M01B12.4, M03C11.3, M04F3.5, M106.2, maco-1, mask-1, meg-1, memi-1, memi-3, mex-1, mex-5, mex-6, mig-22, mip-2, mrck-1, mrp-4, mrp-7, mtm-10, nhl-2, nhr-66,
nos-1, npp-12, npp-14, npp-7, npp-9, nte-1, num-1, oma-2, oops-1, osta-3, par-3, pdzd-8, pgap-1, phac-1, pho-5, picc-1, pipp-4P, plin-1, plst-1, pod-1, pos-1, pqn-20, psme-4, ptc-1, ptr-2,
puf-10, puf-11, puf-3, puf-5, puf-6, pup-2, rabx-5, rcor-1, rev-3, rfip-2, ric-7, rict-1, rin-1, rlbp-1, rml-1, rnp-8, rog-1, rom-4, rskn-1, samp-1, sax-7, scav-2, scpr-1, sel-11, sel-5,
set-14, sinh-1, skn-1, slfl-5, snf-6, spe-39, spn-4, sqv-5, suco-1, sumv-1, sup-17, sur-2, T05H10.1, T11G6.5, T13F2.6, T23B12.6, T28B11.1, tbc-2, tbc-20, tbx-36, tex-2, tol-1, trcs-2, uba-1, ulp-4,
unc-26, unc-71, usip-1, usp28, vab-1, vps-35, W06B4.1, wago-1, wdr-20, wdr-5.3, wnk-1, xnd-1, xpc-1, Y41D4B.4, Y45G5AM.9, Y50D4C.5, Y50D7A.8, Y56A3A.16, Y59A8B.21, zfp-1, zif-1, ZK524.4, ZK688.5, znf-236, zyg-11

Gene set: positive regulation of kinase activity (GO:0033674)
